Compounds and their targets, Probes & Drugs
Organism: Homo sapiens

PD092106: CNR2 (cellular pActivity 6.36); CNR1 (cellular pActivity 7.42)
PD089061: CNR2 (cellular pActivity 6.37); CNR1 (cellular pActivity 8.42)
PD089440: CNR2 (cellular pActivity 6.37); CNR1 (cellular pActivity 8.43)
PD089029: CNR2 (cellular pActivity 6.39); CNR1 (cellular pActivity 7.72)
Pyrazole derivative 2: CNR2 (cellular pActivity 6.4); CNR1 (cellular pActivity 8.05)
PD089452: CNR2 (cellular pActivity 6.43); CNR1 (cellular pActivity 8.09)
PD089059: CNR2 (cellular pActivity 6.45); CNR1 (cellular pActivity 6.78)
PD174992: CNR2 (cellular pActivity 6.46)
?9?,10?-epoxy Hexahydrocannabinol: CNR2 (cellular pActivity 6.47); CNR1 (cellular pActivity 6.65)
PD089025: CNR2 (cellular pActivity 6.48); CNR1 (cellular pActivity 9.06)
PD089053: CNR2 (cellular pActivity 6.49); CNR1 (cellular pActivity 7.9)
PD089454: CNR2 (cellular pActivity 6.49); CNR1 (cellular pActivity 8.41)
PD089023: CNR2 (cellular pActivity 6.5); CNR1 (cellular pActivity 8.17)
PD089021: CNR2 (cellular pActivity 6.54); CNR1 (cellular pActivity 7.84)
PD089017: CNR2 (cellular pActivity 6.56); CNR1 (cellular pActivity 8.08)
PD163413: CNR2 (cellular pActivity 6.61)
PD187148: CNR2 (cellular pActivity 6.63); KCNH2 (cellular pActivity 5.72); CNR1 (cellular pActivity 8.96)
PD218495: CNR2 (cellular pActivity 6.7)
PD089766: CNR2 (cellular pActivity 6.7); CNR1 (cellular pActivity 6.25)
WAY-650732: CNR2 (cellular pActivity 6.71)
PD177914: CNR2 (cellular pActivity 6.72); TRPV1 (cellular pActivity 5.62); CNR1 (cellular pActivity 7.7)
WAY-388410: CNR2 (cellular pActivity 6.74)
PD090407: CNR2 (cellular pActivity 6.77); CNR1 (cellular pActivity 7.08)
PD089015: CNR2 (cellular pActivity 6.8); CNR1 (cellular pActivity 8.34)
Hydroxy-β-sanshool: CNR2 (cellular pActivity 6.88); CNR1 (cellular pActivity 8.05)
CBDH: CNR2 (cellular pActivity 6.9)
PD226321: CNR2 (cellular pActivity 6.95)
PD090431: CNR2 (cellular pActivity 7.0); CNR1 (cellular pActivity 7.16)
PD092309: CNR2 (cellular pActivity 7.03)
PMID27215781-Compound-27: CNR2 (cellular pActivity 7.04)
PGN36: CNR2 (cellular pActivity 7.05)
PD167671: CNR2 (cellular pActivity 7.06); CNR1 (cellular pActivity 7.19)
oxy-Arachidonoyl Ethanolamide: CNR2 (cellular pActivity 7.09); CNR1 (cellular pActivity 6.33); TRPV1 (cellular pActivity 6.6)
PD090393: CNR2 (cellular pActivity 7.1); CNR1 (cellular pActivity 6.92)
PD090427: CNR2 (cellular pActivity 7.1); CNR1 (cellular pActivity 7.25)
PD243780: CNR2 (cellular pActivity 7.14)
PD092126: CNR2 (cellular pActivity 7.14); CNR1 (cellular pActivity 7.12)
PD017955: CNR2 (cellular pActivity 7.4); CNR1 (cellular pActivity 8.55)
A-8894190: CNR2 (cellular pActivity 7.47); CNR1 (cellular pActivity 6.28)
AM1248: CNR2 (cellular pActivity 7.48)
